Disease: pontocerebellar hypoplasia type 16
Species: Mus musculus
Database: Alliance of Genome Resources disease annotations
Description: A pontocerebellar hypoplasia characterized by hypotonia and severe global developmental delay apparent from early infancy that has material basis in homozygous or compound heterozygous mutation in the MINPP1 gene on chromosome 10q23.2.
Identifier: DOID:0112333
Synonyms: PCH16
Parent terms: is a autosomal recessive disease; is a pontocerebellar hypoplasia
Evidence codes: IEA electronic annotation

Associated genes (1):
- Minpp1 (multiple inositol polyphosphate histidine phosphatase 1): implicated via orthology, IEA based on MINPP1 (Hsa)
